# hsa-miR-4795-3p

Organism: Homo sapiens
Source: Harmonizome dataset TargetScan Predicted Conserved microRNA Targets
Set type: microRNA
Association: target gene-microRNA associations predicted using conserved miRNA seed sequences
Measurement: association by computational motif search

Genes (959):
KCNT2, PAX2, MFAP4, TSC22D4, LARP6, RNF130, TCEAL4, PLXNA4, METTL17, SLC25A30, ACAN, MGAT3, CLEC1A, HSPB8, ACVR2B, RFX4, MOG, SRCAP, VPS13A, CDCA7, LIPG, DTD1, SLC36A2, NLGN4X, UBLCP1,
TNN, SPATA2, C17orf75, AASDHPPT, RTN4RL1, GBA3, C9orf57, AMFR, JARID2, STC1, RFTN2, SERPINE1, MED11, HECA, GOSR1, ZBTB7B, TCF20, CHST2, SLC5A11, ZNF639, CXorf38, KLF9, LAMTOR3, TTC7B, FGD2,
SLC25A37, BCO1, MRS2, DHRS7, MXD1, PPDPFL, ERGIC2, TRIM8, DNAH14, HPS5, EFCAB5, LDB1, GOLGB1, REG3G, AP1G1, FZD2, ARMC1, HOXC8, BUB1B, NMNAT3, CDK6, MAP3K2, SCN7A, CDC14A, FAF1,
KCNJ16, MB21D2, HGF, SAMSN1, NLGN4Y, COMMD6, UTRN, MDGA2, CHP2, PHLPP2, STBD1, TMEM70, CPSF7, CHD1L, SLC26A7, FMO2, PPP2R5E, SOS1, EGFL6, TMEM243, FASTKD5, WDR35, GIMAP8, ABCA5, ESRRG,
LTN1, LRRC55, POLR2F, CSAD, MGAT5B, CSNK1D, SSBP3, WNT7A, PCDHGC5, FLT4, DBNDD2, GNAI2, PCDHGA11, PCDHGA6, PCDHGA12, PCDHGA8, PCDHGA2, PCDHGA3, IL38, N4BP2L2, OLIG2, PCDHGA10, PPP1R10, BDNF, HBG1,
PCDHGA5, PCDHGA4, PCDHGA7, PCDHGA1, GRM8, FCHSD2, PCDHGB6, PCDHGB5, PCDHGB4, GARRE1, PCDHGC3, DCPH1, PCDHGB3, EPHA7, PCDHGA9, PCDHGB7, PCDHGB1, PCDHGC4, VGLL1, PCDHGB2, DLK1, SLC6A2, GRIK1, PDE9A, ANTXR1,
THAP3, SULT6B1, TRAF3IP2, NALF1, HBG2, FLT1, NHEJ1, OSBPL11, NOX1, FMN2, TFE3, SLC6A1, TMCO4, CALHM3, CCDC13, CYP1B1, LACTB2, AKR1D1, ARK2N, MBOAT1, BBS12, KDM6A, CCND2, TNS2, BAIAP2L1,
GJB2, C9orf40, ETV1, TMEM266, SEC14L1, KCNJ5-AS1, CORO2A, HOXB5, ERLEC1, CFAP91, TGFBI, IFFO1, ALG13, PNN, KMT2A, AKAP13, C6orf136, CHGB, NACC2, PTPN12, DSC2, SLC24A2, SPATA18, SNRPN, SOX13,
PGC, HOXA13, EVI2A, GPA33, CHURC1-FNTB, FNTB, ATP1A2, MYO1B, TMPO, KSR1, IL7, TCHHL1, HPN, ASTN1, EPS15, PRUNE2, PAIP2, SCRN1, RABGEF1, IGBP1, ATG4B, EPHA4, TCEAL9, TLX3, CCKBR,
NEUROD6, HMOX1, GARIN3, ZNF687, GATA2, BCAP29, PDGFRA, NOLC1, RGS1, PPP4R3A, NFATC3, KHDRBS2, ABCC10, LUC7L2, EREG, SHISAL1, SNRK, TNFSF4, BICD2, DMRTC1, SH3BGRL2, SPAST, DDX10, NCAN, DMRTC1B,
ZNF211, ZNF148, GPR137B, LRRK2, CLCA2, NCOA1, NUAK1, GRID1, ANKIB1, TBX15, MBD2, PNRC1, TMX4, ADCYAP1, TDG, VGLL4, TSHZ3, RALGAPA1, WIPI1, NAB1, MAT2B, HMGCR, MED13L, HMGCLL1, RAP2B,
KIF1B, CASK, CD40LG, KCNH2, CHCHD3, CEP57L1, PPP1R12B, RASSF8, PLP2, MED17, DYM, STRN3, TRIP6, INO80D, DHX35, GRB2, NRP2, LDB2, STEAP2, PA2G4, SPAG16, ELAVL4, INPP5D, TRPS1, CPED1,
SHISA3, NFXL1, UBTD2, PXDC1, LINGO1, CCDC149, SENP6, TAOK3, HPSE, FAM111A, FRZB, THNSL1, FAM13B, SPATA4, PPBP, CREBBP, PSMD12, GPBP1, UBE3C, PTCH1, MID1IP1, TACO1, PHF21A, CYP7B1, ZBTB21,
SYT14, HOXB6, CFAP299, CCDC88A, VSIG1, FAT4, CRHR1, ADO, PDE7B, IREB2, PBX1, PHKA1, BMPR1B, GATAD2B, ZNF777, UVRAG, MAPK9, PLXDC1, PURA, ROCK1, MSC, DNM1L, TRPC5, PAX6, TRAF7,
GABRA1, SLC7A4, RAD51B, TCAIM, DIO3, C14orf39, RBSN, CADM1, ETS2, FAM78A, CCL27, DUSP1, SEMA6D, PHC3, ZFHX3, EEF2, PELI3, MATR3, STXBP4, TSG101, CHL1, NRBP2, FBRSL1, CLRN3, MAP3K20,
DDR1, CNTNAP2, ST8SIA3, BMP6, GABRA5, NYAP1, RGS4, RREB1, CD44, DDX43, CCL3L1, CCL3L3, FYCO1, ADGRB3, ABCG5, FGF7, THUMPD2, LOX, IL6R, CCL3, ITGB3BP, C10orf53, AP1B1, HOXC4, NLK,
SLC15A5, MTPN, USP12, SETBP1, ZNF354C, CAB39L, SNRPD2, CISD2, PEX13, CASZ1, NOVA1, SLC17A8, PDZD2, LUZP6, BOLL, TAF8, RUNX3, HS3ST3B1, KIAA1755, TBCE, PREP, MAN1A1, PDLIM5, COL12A1, MIA2,
PLPP3, SKIDA1, INSYN1, SHANK3, PDK4, MME, ADAMTS18, FRYL, DLL4, KMT5A, CLEC3A, HOXA7, LZTFL1, GCSH, CELF2, GMPPB, CEACAM1, PCK2, RECK, HOMEZ, KLHL29, FAM229B, CDKN1B, SETD5, PTAR1,
IL17F, ARHGAP28, UBE2H, ICE1, ZNF275, LAMC1, VPS4B, SLC23A2, NR2F6, RPS6KA3, CHFR, HSD17B11, KCNN2, ADAMTS16, STAG3L4, GTF2E2, NUP35, CCL4L1, NR3C1, NUDT11, SFRP4, WDR64, CCL4L2, ZNF207, SIX2,
ZNF236, SRFBP1, CCL4, SPMAP2, HELZ, TRPC3, TM7SF3, UTP25, ZNF365, EPHA3, ZNF583, ZFC3H1, RBM47, CHUK, RALGPS1, SLC20A2, DNAJC19, DVL3, TMOD3, SOCS3, MPRIP, TMEFF2, CSRNP3, DAPP1, TSPOAP1,
NEGR1, DUSP4, DTL, L3MBTL4, KLHL9, CARTPT, PHF23, NMT1, TUBB6, FABP4, ENPP2, CMKLR2, CDC123, EFNA2, XK, MAGI2, MYD88, PGAM5, GIMAP4, SRI, SLC7A14, SNCA, CAPN12, SEMA3D, MEX3B,
CTDSPL2, ARL5A, ADAMTS4, GALNT11, PLEKHA8, DNAJC2, GLE1, TEK, NCK1, BRD3, AKIP1, HIPK2, SLC38A4, NFKB1, SLC26A11, SDC4, IGF2BP2, SRSF11, CEPT1, GRHL2, AHR, ELOVL2, PHOX2B, RABL3, TMEM100,
HS6ST3, USP47, ATXN1, ELOVL7, TAP1, INHBB, LRRCC1, SMC1A, ESRP1, SMYD3, ZC3H7B, TMEM200B, B3GALNT2, S100A8, CAV2, TNC, IGF1, RHBDL2, ARSK, SGCB, EVI5, MED15, SMAD9, ZDHHC20, FAM184A,
TGFBR3, POGK, ANGPT1, SOX10, TP73, DKK2, TOMM20, SCD, SEPTIN7, AXIN1, ID3, MGST3, BRPF3, ORAI3, LRFN4, C8orf44-SGK3, TAF1, SGK3, SRGAP1, HSPE1, CD226, GRM1, REPS2, CDH24, PLEKHH2,
PPP1R18, NDUFS2, MMAB, ZNF513, PEDS1, SSH1, U2SURP, RERG, UTP23, ATG7, ELAC1, USP45, ADAMTS5, MISO1, EIF2AK4, AMOTL1, SLC71A2, TNS3, LMO4, ENPP6, SLCO6A1, CRCT1, NXF2, HEXIM1, PRKAR2B,
TOX2, AEBP2, CLASP2, DAP, NXF2B, RUNX1T1, BAALC, CPNE9, DUSP13B, ZNF217, PRKD3, GABRB2, NPAS3, APPL1, CASC3, JPH2, COL1A1, UBP1, FUBP3, TRIM2, NXF5, SH2D3C, ANK3, ZNF74, ETFA,
COL11A1, FGF21, TBC1D5, NFASC, COG5, CUX2, CRKL, CREB5, TFAP2C, TMEM39A, RAD51D, NPHS1, STOM, ELAC2, CRAMP1, PCSK1, RPS16, ZC2HC1A, B9D1, ESPL1, SMAD6, CMSS1, YPEL3, C1QL1, RORA,
XRN1, KCNC1, MARCHF5, ZPBP2, PTPN1, NDFIP1, CCDC120, NEFL, AP3B1, TMEM176A, CD79A, VPS37C, BATF3, EBF1, PANX1, TBX5, SEC63, SHROOM4, NPAS2, ATXN10, PLXND1, PLEKHB2, DSTYK, TBX3, AKAP8,
ARMC8, PHF24, GFRA2, TFAP2B, CD247, LRRTM3, SOX4, SLC2A4RG, IDS, FCGR2B, NPAS4, LDLRAD2, USP22, WHAMM, TAB2, REEP5, ASH1L, MPO, GOLPH3L, BRWD3, ABI1, ALS2, TMEM260, EXO5, SHISA5,
IL17A, STRN, LARP1, C2CD4A, DOK6, MED10, GPKOW, CRLS1, VMA21, ANKRD50, AKNA, NUP153, SEMA4F, RHOBTB1, FNIP1, TANGO2, ACTN4, SEC16B, PRR7, NDC1, CSF3, PPM1B, MYLIP, HBEGF, AGPS,
RPS6KB1, RSRC2, TFAP2A, SMIM8, SELENOT, SCAMP5, IFT80, TLL2, FKBP7, HMGXB4, DCAF10, ATG4A, BLZF1, NDFIP2, CFAP418, CDH16, TVP23C, MN1, DUSP10, MGP, ELAVL3, NCKAP1, POU2F1, ZFP91, CPEB2,
ACVR2A, NFYA, METTL8, SPDEF, ARL4C, GIPC2, ABHD10, EID1, EGR3, DCDC2, ST13, PHLDB2, NPEPPS, UQCC1, GPR85, MTMR6, ARID1A, PALD1, MARCHF3, TTC19, SESTD1, PTER, GJC1, CAST, APLN,
RIMKLB, YPEL2, PTGFRN, CAAP1, TMEM33, CYB561D1, ZSWIM6, PPP2CA, OXSR1, MAB21L1, FRMPD4, MON2, ZEB1, FGF12, FAM76B, THAP7, SLC5A3, SPTBN1, LPP, GPATCH8, AFG2A, XKR6, BCORL1, RAB21, TNFAIP3,
ELAVL2, EMX1, CMPK1, SPRYD7, NETO1, DNAJA2, ANGPTL2, FBN1, VEZF1, SYT7, SPRY4, ARID2, ALCAM, GPRIN3, PRRC1, FUZ, ZDHHC15, STIM2, BACH1, NF1, ZNF865, KIAA0408, CCP110, HNMT, SHANK2,
OR2H1, FOXN3, NRK, AGFG1, TOX, CACNB4, DIP2B, SLC25A53, SPICE1, CCDC25, TGFA, MBOAT2, PWWP2A, PDK3, ERG, IRS1, MLLT6, EFNA5, TMEM201, SOCS4, AJAP1, RASL10B, PI4K2B, HOXA3, CADM2,
BPNT2, ZBTB7A, MTSS2, THRB, BTG1, AKAP6, PPARGC1A, IRF2BP2, KPNA4, GOLGA3, PRRG4, KLHL31, PRKCA, DENND1B, LRRC58, TMEM229B, GABRA4, HDAC4, TSN, TMEM64, EPHA5, TMEM26, PRP4K, PSD3, GSK3B,
GLUL, PRTG, CACNA1C, MEX3A, YIPF6, ANKRD28, ST6GALNAC3, SEPSECS, SCRT1, CD84, RELT, EXOC8, CREBZF, PIGK, CHST11, ACVR1B, KIAA1549L, HOOK3, NFIB, SOX6, CACNA1E, JADE1, SCN4B, ERP44, TEAD1,
CHD7, PARP11, MTF1, TAOK1, MEF2D, PTPN14, PRDM16, TET2, CBX5, ITPRIPL2, SV2B, NPTX1, PURB, PRND, TSHZ2, PHF14, TMOD2, SAP30L, MBNL3, SOCS6, ZBTB41, TFEC, FZD3, ZFAND5, MAF,
AKAP5, FBXO33, ULK2, NSD1, FGF5, CPEB4, DPY19L3, FZD4, IGF2BP1

Link: http://www.targetscan.org/cgi-bin/targetscan/vert_70/targetscan.cgi?mirg=hsa-miR-4795-3p
